PD125655
Homo sapiens, Probes & Drugs

Targets (8):
- KDM4E (lysine demethylase 4E): biochemical pActivity 4.5
- TDP1 (tyrosyl-DNA phosphodiesterase 1): biochemical pActivity 4.7
- ALOX15 (arachidonate 15-lipoxygenase): biochemical pActivity 5.1
- RORC (RAR related orphan receptor C): biochemical pActivity 4.9
- ALDH1A1 (aldehyde dehydrogenase 1 family member A1): biochemical pActivity 5.05
- HPGD (15-hydroxyprostaglandin dehydrogenase): biochemical pActivity 4.8
- CYP3A4 (cytochrome P450 family 3 subfamily A member 4): biochemical pActivity 5.9
- BACE1 (beta-secretase 1): biochemical pActivity 4.45
